procephalic neuroblast
Drosophila melanogaster, Alliance of Genome Resources curated wild-type expression

Neuroblast of one of the three procephalic regions, protocerebrum, deutocerebrum and tritocerebrum, which form the supraesophageal ganglion of the brain (Urbach et al., 2003). These neuroblasts derive from the procephalic neurogenic region (Urbach et al., 2003).

Identifier: FBbt:00001333
Synonyms: neuroblast of supraesophageal ganglion
Parent terms: is a neuroblast; is a anterior ectoderm derivative
Child terms with annotated genes: protocerebral neuroblast (64); deutocerebral neuroblast (31); tritocerebral neuroblast (26); antennal lobe neuroblast (1); type II neuroblast (8); neuroblast DAL (1); neuroblast BLP (1)

Genes expressed here (131):
- fd96Ca (forkhead domain 96Ca): (embryonic stage 11, RNA in situ); (embryonic stage 12, RNA in situ)
- CG8036 (uncharacterized protein): (embryonic stage 11, RNA in situ); (embryonic stage 12, RNA in situ)
- zfh2 (Zn finger homeodomain 2): (embryonic stage 12, RNA in situ); (embryonic stage 11, RNA in situ)
- hh (hedgehog): (embryonic stage 11, in situ reporter) PMID:12835379; (embryonic stage 10, in situ reporter) PMID:12835379; 1 more
- Bap60 (Brahma associated protein 60kD): (embryonic stage 11, RNA in situ); (embryonic stage 12, RNA in situ)
- rump (rumpelstiltskin): (embryonic stage 12, RNA in situ); (embryonic stage 11, RNA in situ)
- sti (sticky): (embryonic stage 12, RNA in situ); (embryonic stage 11, RNA in situ)
- Pitslre (pitslre): (embryonic stage 11, RNA in situ); (embryonic stage 12, RNA in situ)
- CG31122 (uncharacterized protein): (embryonic stage 12, RNA in situ); (embryonic stage 11, RNA in situ)
- Sulf1 (Sulfated): (embryonic stage 12, RNA in situ); (embryonic stage 11, RNA in situ)
- hb (hunchback): (embryonic stage 12, RNA in situ); (embryonic stage 11, RNA in situ)
- RanGAP (Ran GTPase activating protein): (embryonic stage 11, RNA in situ); (embryonic stage 12, RNA in situ)
- Delta (delta): (embryonic stage 12, RNA in situ); (embryonic stage 11, RNA in situ)
- hang (hangover): (embryonic stage 12, RNA in situ); (embryonic stage 11, RNA in situ)
- borr (borealin-related): (embryonic stage 11, RNA in situ); (embryonic stage 12, RNA in situ)
- sna (snail): (embryonic stage 10, immunohistochemistry) PMID:11285234; (embryonic stage 11, RNA in situ); 1 more
- svp (seven up): (embryonic stage 11, in situ reporter) PMID:12835380; (embryonic stage 11, in situ reporter) PMID:12835378; 4 more
- rdx (roadkill): (embryonic stage 12, RNA in situ); (embryonic stage 11, RNA in situ)
- phtm (phantom): (embryonic stage 12, RNA in situ); (embryonic stage 11, RNA in situ)
- Pop2 (Pop2): (embryonic stage 12, RNA in situ); (embryonic stage 11, RNA in situ)
- MESR3 (Misexpression suppressor of ras 3): (embryonic stage 11, RNA in situ); (embryonic stage 12, RNA in situ)
- CycE (Cyclin E): (embryonic stage 11, RNA in situ); (embryonic stage 12, RNA in situ)
- Hsp83 (Heat shock protein 83): (embryonic stage 12, RNA in situ); (embryonic stage 11, RNA in situ)
- e(y)3 (enhancer of yellow 3): (embryonic stage 12, RNA in situ); (embryonic stage 11, RNA in situ)
- edl (ETS-domain lacking): (embryonic stage 12, RNA in situ); (embryonic stage 11, RNA in situ)
- kuk (kugelkern): (embryonic stage 12, RNA in situ); (embryonic stage 11, RNA in situ)
- ed (echinoid): (embryonic stage 11, RNA in situ) PMID:19519879
- barr (barren): (embryonic stage 11, RNA in situ); (embryonic stage 12, RNA in situ)
- Snr1 (Snf5-related 1): (embryonic stage 11, RNA in situ); (embryonic stage 12, RNA in situ)
- dac (dachshund): (embryonic stage 11, RNA in situ); (embryonic stage 12, RNA in situ)
- fzy (fizzy): (embryonic stage 12, RNA in situ); (embryonic stage 11, RNA in situ)
- Pif1A (PFTAIRE-interacting factor 1A): (embryonic stage 12, RNA in situ); (embryonic stage 11, RNA in situ)
- uzip (unzipped): (embryonic stage 11, RNA in situ); (embryonic stage 12, RNA in situ)
- Poc1 (Proteome of centrioles 1): (embryonic stage 11, RNA in situ); (embryonic stage 12, RNA in situ)
- insc (inscuteable): (embryonic stage 17, RNA in situ) PMID:11285234; (late extended germ band stage, RNA in situ) PMID:11285234; 21 more
- Tet (Ten-Eleven Translocation (TET) family protein): (embryonic stage 11, RNA in situ); (embryonic stage 12, RNA in situ)
- en (engrailed): (embryonic stage 11, in situ reporter) PMID:12835378; (embryonic stage 9, in situ reporter) PMID:12835378; 1 more
- ase (asense): (embryonic stage 11, RNA in situ); (embryonic stage 12, RNA in situ)
- mars (mars): (embryonic stage 11, RNA in situ); (embryonic stage 12, RNA in situ)
- RhoGEF4 (Rho guanine nucleotide exchange factor 4): (embryonic stage 11, RNA in situ); (embryonic stage 12, RNA in situ)
- Toll-6 (Toll-6): (embryonic stage 11, RNA in situ); (embryonic stage 12, RNA in situ)
- vnd (ventral nervous system defective): (embryonic stage 9, immunohistochemistry) PMID:12835379; (embryonic stage 11, immunohistochemistry) PMID:12835379; 1 more
- Trim9 (Tripartite motif containing 9): (embryonic stage 11, RNA in situ); (embryonic stage 12, RNA in situ)
- l(3)neo38 (lethal (3) neo38): (embryonic stage 12, RNA in situ); (embryonic stage 11, RNA in situ)
- hd (humpty dumpty): (embryonic stage 12, RNA in situ); (embryonic stage 11, RNA in situ)
- CASK (CASK): (embryonic stage 12, RNA in situ); (embryonic stage 11, RNA in situ)
- chn (charlatan): (embryonic stage 12, RNA in situ); (embryonic stage 11, RNA in situ)
- sc (scute): (embryonic stage 10, immunohistochemistry) PMID:12835378; (embryonic stage 11, immunohistochemistry) PMID:12835378; 1 more
- Traf4 (TNF-receptor-associated factor 4): (embryonic stage 12, RNA in situ); (embryonic stage 11, RNA in situ)
- CG15696 (uncharacterized protein): (embryonic stage 12, RNA in situ); (embryonic stage 11, RNA in situ)
- TfAP-2 (Transcription factor AP-2): (embryonic stage 13, RNA in situ) PMID:9867351; (embryonic stage 11, RNA in situ) PMID:9867351; 3 more
- ac (achaete): (embryonic stage 10, immunohistochemistry) PMID:12835378; (embryonic stage 9, immunohistochemistry) PMID:12835378; 4 more
- pita (pita): (embryonic stage 12, RNA in situ); (embryonic stage 11, RNA in situ)
- tll (tailless): (embryonic stage 10, in situ reporter) PMID:12835380; (embryonic stage, immunohistochemistry) PMID:19084514; 3 more
- CG15141 (uncharacterized protein): (embryonic stage 12, RNA in situ); (embryonic stage 11, RNA in situ)
- nerfin-1 (nervous fingers 1): (embryonic stage 12, RNA in situ); (embryonic stage 11, RNA in situ)
- siz (schizo): (embryonic stage 11, RNA in situ); (embryonic stage 12, RNA in situ)
- Galphao (G protein alpha subunit o): (embryonic stage 11, RNA in situ) PMID:10352022; (embryonic stage 15, RNA in situ) PMID:10352022; 3 more
- ind (intermediate neuroblasts defective): (embryonic stage 11, RNA in situ) PMID:12835379; (embryonic stage 9, RNA in situ) PMID:12835379; 1 more
- wor (worniu): (embryonic stage 10, immunohistochemistry) PMID:11285234
- Acf (ATP-dependent chromatin assembly factor large subunit): (embryonic stage 12, RNA in situ); (embryonic stage 11, RNA in situ)
- CG42232 (uncharacterized protein): (embryonic stage 12, RNA in situ); (embryonic stage 11, RNA in situ)
- CG7457 (uncharacterized protein): (embryonic stage 12, RNA in situ); (embryonic stage 11, RNA in situ)
- CG14042 (uncharacterized protein): (embryonic stage 12, RNA in situ); (embryonic stage 11, RNA in situ)
- Dr (Drop): (embryonic stage 10, immunohistochemistry) PMID:12835379; (embryonic stage 11, immunohistochemistry) PMID:12835379; 1 more
- Hsp27 (Heat shock protein 27): (embryonic stage 12, RNA in situ); (embryonic stage 11, RNA in situ)
- CG13912 (uncharacterized protein): (embryonic stage 12, RNA in situ); (embryonic stage 11, RNA in situ)
- CG3036 (uncharacterized protein): (embryonic stage 11, RNA in situ) PMID:18255354; (embryonic stage 10, RNA in situ) PMID:18255354
- Oli (Olig family): (embryonic stage 12, RNA in situ); (embryonic stage 11, RNA in situ)
- mira (miranda): (embryonic stage 12, RNA in situ); (embryonic stage 11, RNA in situ)
- MED17 (Mediator complex subunit 17): (embryonic stage 11, RNA in situ); (embryonic stage 12, RNA in situ)
- klu (klumpfuss): (embryonic stage 12, RNA in situ); (embryonic stage 11, RNA in situ)
- neb (nebbish): (embryonic stage 13, RNA in situ) PMID:9396743
- mei-38 (meiotic 38): (embryonic stage 11, RNA in situ); (embryonic stage 12, RNA in situ)
- MAGE (MAGE): (embryonic stage 11, RNA in situ); (embryonic stage 12, RNA in situ)
- Rcc1 (Regulator of chromosome condensation 1): (embryonic stage 12, RNA in situ); (embryonic stage 11, RNA in situ)
- CG7379 (uncharacterized protein): (embryonic stage 12, RNA in situ); (embryonic stage 11, RNA in situ)
- Mcm3 (Minichromosome maintenance 3): (embryonic stage 11, RNA in situ); (embryonic stage 12, RNA in situ)
- pav (pavarotti): (embryonic stage 12, RNA in situ); (embryonic stage 11, RNA in situ)
- Wnt4 (Wnt oncogene analog 4): (embryonic stage 12, RNA in situ); (embryonic stage 11, RNA in situ)
- RhoGAP71E (Rho GTPase activating protein at 71E): (embryonic stage 11, RNA in situ); (embryonic stage 12, RNA in situ)
- Gcn5 (Gcn5 acetyltransferase): (embryonic stage 11, RNA in situ); (embryonic stage 12, RNA in situ)
- E2f1 (E2F transcription factor 1): (embryonic stage 11, RNA in situ); (embryonic stage 12, RNA in situ)
- bwa (brain washing): (embryonic stage 11, RNA in situ); (embryonic stage 12, RNA in situ)
- Gcna (Germ cell nuclear acidic peptidase): (embryonic stage 11, RNA in situ); (embryonic stage 12, RNA in situ)
- cathD (cathepsin D): (embryonic stage 12, RNA in situ); (embryonic stage 11, RNA in situ)
- Alh (Alhambra): (embryonic stage 12, RNA in situ); (embryonic stage 11, RNA in situ)
- Ctr9 (Ctr9): (embryonic stage 11, RNA in situ); (embryonic stage 12, RNA in situ)
- CG3436 (uncharacterized protein): (embryonic stage 12, RNA in situ); (embryonic stage 11, RNA in situ)
- CG6693 (uncharacterized protein): (embryonic stage 11, RNA in situ); (embryonic stage 12, RNA in situ)
- Esp (Epidermal stripes and patches): (embryonic stage 12, RNA in situ); (embryonic stage 11, RNA in situ)
- wg (wingless): (embryonic stage 11, immunohistochemistry) PMID:12835379; (embryonic stage 10, immunohistochemistry) PMID:12835379; 1 more
- wech (wech): (embryonic stage 12, RNA in situ); (embryonic stage 11, RNA in situ)
- msps (mini spindles): (embryonic stage 11, RNA in situ); (embryonic stage 12, RNA in situ)
- Aps (Aps pyrophosphatase): (embryonic stage 11, RNA in situ); (embryonic stage 12, RNA in situ)
- nvy (nervy): (embryonic stage 11, RNA in situ); (embryonic stage 12, RNA in situ)
- E(spl)mbeta-HLH (Enhancer of split mbeta, helix-loop-helix): (embryonic stage 11, RNA in situ); (embryonic stage 12, RNA in situ)
- pros (prospero): (embryonic stage 12, RNA in situ); (embryonic stage 11, RNA in situ)
- Orct2 (Organic cation transporter 2): (embryonic stage 11, RNA in situ); (embryonic stage 12, RNA in situ)
- chk (chaski): (embryonic stage 12, RNA in situ); (embryonic stage 11, RNA in situ)
- lncRNA:roX1 (long non-coding RNA on the X 1): (embryonic stage 12, RNA in situ); (embryonic stage 11, RNA in situ)
- mirr (mirror): (embryonic stage 9, in situ reporter) PMID:12835379; (embryonic stage 10, in situ reporter) PMID:12835379; 1 more
- CenG1A (Centaurin gamma 1A): (embryonic stage 12, RNA in situ); (embryonic stage 11, RNA in situ)
- Ge-1 (Ge-1): (embryonic stage 11, RNA in situ); (embryonic stage 12, RNA in situ)
- L (Lobe): (embryonic stage 12, RNA in situ); (embryonic stage 11, RNA in situ)
- Mcm5 (Minichromosome maintenance 5): (embryonic stage 12, RNA in situ); (embryonic stage 11, RNA in situ)
- btd (buttonhead): (embryonic stage 12, RNA in situ); (embryonic stage 11, RNA in situ)
- Ipo9 (Importin 9): (embryonic stage 11, RNA in situ); (embryonic stage 12, RNA in situ)
- CG42724 (uncharacterized protein): (embryonic stage 12, RNA in situ); (embryonic stage 11, RNA in situ)
- CG10479 (uncharacterized protein): (embryonic stage 12, RNA in situ); (embryonic stage 11, RNA in situ)
- run (runt): (embryonic stage 11, RNA in situ); (embryonic stage 12, RNA in situ)
- dbo (diablo): (embryonic stage 11, RNA in situ); (embryonic stage 12, RNA in situ)
- Unc-115a (Uncoordinated 115a): (embryonic stage 10, RNA in situ) PMID:17505850
- CG6791 (uncharacterized protein): (embryonic stage 12, RNA in situ); (embryonic stage 11, RNA in situ)
- dan (distal antenna): (embryonic stage 11, RNA in situ); (embryonic stage 12, RNA in situ)
- pod1 (pod1 coronin): (embryonic stage 12, RNA in situ); (embryonic stage 11, RNA in situ)
- Cdk2 (Cyclin-dependent kinase 2): (embryonic stage 11, RNA in situ); (embryonic stage 12, RNA in situ)
- Hem (HEM-protein): (embryonic stage 8, northern) PMID:7643388; (embryonic stage 9, northern) PMID:7643388; 2 more
- Etl1 (Etl1): (embryonic stage 12, RNA in situ); (embryonic stage 11, RNA in situ)
- Hmx (H6-like-homeobox): (embryonic stage 12, RNA in situ) PMID:11091080; (embryonic stage 11, RNA in situ) PMID:11091080; 1 more
- cas (castor): (embryonic stage 11, RNA in situ); (embryonic stage 12, RNA in situ)
- CG8478 (uncharacterized protein): (embryonic stage 11, RNA in situ); (embryonic stage 12, RNA in situ)
- CG3184 (uncharacterized protein): (embryonic stage 11, RNA in situ); (embryonic stage 12, RNA in situ)
- gkt (glaikit): (embryonic stage 12, RNA in situ) PMID:10940635; (embryonic stage 11, RNA in situ) PMID:10940635; 4 more
- Spc105R (Spc105-related): (embryonic stage 11, RNA in situ); (embryonic stage 12, RNA in situ)
- SP555 (SP555): (embryonic stage 12, RNA in situ); (embryonic stage 11, RNA in situ)
- Slbp (Stem-loop binding protein): (embryonic stage 12, RNA in situ); (embryonic stage 11, RNA in situ)
- E(spl)m5-HLH (Enhancer of split m5, helix-loop-helix): (embryonic stage 12, RNA in situ); (embryonic stage 11, RNA in situ)
- CG12708 (uncharacterized protein): (embryonic stage 12, RNA in situ); (embryonic stage 11, RNA in situ)
- l(1)sc (lethal of scute): (embryonic stage 12, RNA in situ); (embryonic stage 8, immunohistochemistry) PMID:12835378; 6 more
- vtd (verthandi): (embryonic stage 10, northern) PMID:10854781

Further genes annotated to more specific terms (52):
- 14-3-3zeta (14-3-3zeta)
- apt (apontic)
- ato (atonal)
- Cadps (Calcium-dependent secretion activator)
- clu (clueless)
- CycB (Cyclin B)
- D (Dichaete)
- Doc2 (Dorsocross2)
- dpn (deadpan)
- dup (double parked)
- E(spl)m8-HLH (Enhancer of split m8, helix-loop-helix)
- eIF3b (eukaryotic translation initiation factor 3 subunit b)
- ems (empty spiracles)
- ey (eyeless)
- Fas2 (Fasciclin 2)
- gcm (glial cells missing)
- gcm2 (gcm2)
- geminin (geminin)
- grh (grainy head)
- gsb (gooseberry)
- hbn (homeobrain)
- hkb (huckebein)
- hth (homothorax)
- Imp (IGF-II mRNA-binding protein)
- Kr (Kruppel)
- lab (labial)
- lama (lamina ancestor)
- lbe (ladybird early)
- lilli (lilliputian)
- nab (nab)
- NijA (Ninjurin A)
- Nop56 (Nop56)
- nub (nubbin)
- oc (ocelliless)
- odd (odd skipped)
- Optix (optix)
- Pka-C1 (Protein kinase, cAMP-dependent, catalytic subunit 1)
- pnt (pointed)
- repo (reversed polarity)
- rho (rhomboid)
- RPA3 (Replication protein A3)
- RpL10Ab (Ribosomal protein L10Ab)
- RpL30 (Ribosomal protein L30)
- Rx (Retinal Homeobox)
- scrib (scribble)
- slp1 (sloppy paired 1)
- slp2 (sloppy paired 2)
- so (sine oculis)
- Su(Tpl) (Suppressor of Triplolethal)
- toy (twin of eyeless)
- unpg (unplugged)
- Vsx1 (Visual system homeobox 1)
